Organism: Homo sapiens
Source: DisGeNET, curated associations
Class: Finding

Associated genes (5):
- ABAT (4-aminobutyrate aminotransferase): score 0.30; CTD; 1 papers
- CHRNB2 (cholinergic receptor nicotinic beta 2 subunit): score 0.30; CTD; 1 papers
- PMP22 (peripheral myelin protein 22): score 0.30; CTD; 1 papers
- ATXN7 (ataxin 7): score 0.30; CTD; 1 papers
- TTPA (alpha tocopherol transfer protein): score 0.30; CTD; 1 papers

Disease: Reflex, Knee, Decreased
UMLS: C0751478
